# ubiquitin-protein transferase inhibitor activity

Organism: Macaca mulatta
Source: Gene Ontology annotations
Aspect: molecular function
Evidence codes: IBA biological aspect of ancestor; IEA electronic annotation

Binds to and stops, prevents or reduces the activity of a ubiquitin-protein transferase.

Genes annotated directly (2):
- GLMN (glomulin, FKBP associated protein): enables, IBA; IEA
- PARK7 (Parkinsonism associated deglycase): enables, IEA

Further genes annotated to more specific terms (7):
- FBXO5 (F-box protein 5)
- CD83 (CD83 molecule)
- RPS20 (ribosomal protein S20)
- RPL5 (ribosomal protein L5)
- HTRA2 (HtrA serine peptidase 2)
- RPS15 (ribosomal protein S15)
- LIMK1 (LIM domain kinase 1)

Identifier: GO:0055105
Parent terms: is a enzyme inhibitor activity; is a ubiquitin-protein transferase regulator activity
Child terms with annotated genes: ubiquitin ligase inhibitor activity (7)
